Kinase: MAPK13 (mitogen-activated protein kinase 13)
Organism: Homo sapiens
Source: KEA3, prePPI library
Content: binding partners predicted by PrePPI

Interacting proteins (389):
AAK1, ABL1, AGAP1, AHCY, AKIP1, AKT1, AKT2, AKT3, ANKDD1B, ANKEF1, ANKIB1, ANKK1, ANKLE2, ANKRD24, ANKRD31, ANKRD33, ANKRD37, ANKRD49, ANKRD50, ANKRD52, ANKRD55, ANKS1A, ANKS4B, APP, ARF3,
ARF6, ARHGDIA, ARHGDIB, ARHGDIG, ARHGEF16, ARHGEF18, ARHGEF28, ARHGEF5, ARRB1, ARRB2, ASB15, ASB4, ASZ1, ATAD2, ATF2, ATP5F1A, AURKA, AXIN1, BCR, BMPR1B, BMX, BRAF, BRCA1, BTK, BTRC,
CACYBP, CAMK1, CAMK1D, CAMK1G, CAMKK1, CAMKK2, CCNA2, CCNB1, CCNB2, CCND1, CCND3, CCNE1, CCNF, CCNG1, CCNP, CCT3, CCT4, CCT5, CCT6A, CCT8, CDK12, CDK13, CDK16, CDK18, CDK2,
CDK4, CDK5, CDK6, CDK7, CDK9, CDKN1A, CDKN2A, CDX1, CFL1, CHEK2, CHUK, CILK1, CKS1B, CKS2, CLK2, CLTC, CNKSR1, COPB1, CREB1, CRK, CRKL, CSK, CSNK1G2, CSNK2A1, CSNK2A2,
CSNK2A3, CSNK2B, CUL3, DAPK1, DAPK3, DBNL, DDX1, DDX3X, DGKZ, DHX9, DUSP10, DUSP16, DUSP4, DUSP7, DUSP9, DYRK1A, DYRK1B, DYRK2, DYRK3, DYRK4, ECT2, EEF1A1, EEF1B2, EEF1D, EEF1G,
EEF2, EEF2K, EGFR, EHMT1, EIF2AK3, EIF2AK4, EIF5B, ENO1, EP300, EPHA1, EPRS1, ERBB2, ERBB3, ERN1, ESPN, ESR1, EZR, FEM1C, FGF12, FLNA, FPR1, FUS, FZR1, G3BP1, GABPB1,
GANAB, GDI2, GFM1, GNB1, GNB2, GPX4, GRB2, GRK2, GRK5, GSK3A, GSK3B, H1-2, H1-4, H3C1, HDAC1, HDAC2, HDAC3, HGS, HIPK1, HNRNPA0, HNRNPA1, HNRNPK, HSP90AA1, HSP90AB1, HSP90B1,
HSPA5, HSPA8, HTRA2, IKBKE, ILF3, ILK, INVS, IQGAP1, IRAK1, KALRN, KRAS, KSR1, LDHA, LDHB, LIMK1, LIMK2, LRRK1, LRRK2, LYN, LYPLA1, MAP2K1, MAP2K2, MAP2K3, MAP2K6, MAP2K7,
MAP3K21, MAP3K3, MAP3K4, MAP3K5, MAP4K4, MAPK1, MAPK10, MAPK11, MAPK12, MAPK13, MAPK14, MAPK15, MAPK3, MAPK6, MAPK7, MAPK8, MAPK8IP2, MAPK8IP3, MAPK9, MAPKAPK2, MAPKAPK3, MAPKAPK5, MAPRE1, MAPT, MARCKS,
MARK2, MARK3, MARK4, MBP, MIB2, MINK1, MKNK1, MKNK2, MMS19, MTOR, NASP, NEK10, NEK11, NEK2, NEK3, NEK4, NEK6, NEK8, NEK9, NFKBID, NOTCH1, NOTCH2, NRBP1, NTRK1, NUCLEOLIN,
NUDC, OBSCN, OS9, OXSR1, PABPC1, PAICS, PAK1, PAK2, PAK3, PAK4, PAK6, PARP1, PDCD6IP, PDIA3, PDPK1, PGAM1, PGK1, PHKG2, PKM, PKN1, PKN2, PKN3, PLEKHG3, PLK1, PLK3,
PLS3, POLR2A, POTEF, PPA1, PPP2CB, PRKAA1, PRKAA2, PRKACA, PRKACB, PRKACG, PRKCA, PRKCB, PRKCD, PRKCE, PRKCG, PRKCH, PRKCQ, PRKCZ, PRKD1, PRKD2, PRKD3, PRKG2, PRKX, PRSS3, PSKH1,
PSMD4, PTK6, PTPN5, PTPN7, PTPRR, RAB25, RAB4B, RAF1, RALA, RAN, RAP1A, RASA1, RB1, RET, RFXANK, RHOA, RHOC, RIPK1, RIPK3, ROCK1, RPL27A, RPLP2, RPS14, RPS3, RPS6KA1,
RPS6KA2, RPS6KA4, RPS6KA5, RPS6KA6, RPS6KB1, RPS6KB2, RRAS, SERBP1, SFPQ, SGK1, SH2B2, SH2D3A, SHC1, SHC2, SKIC2, SMAD3, SMAD4, SOCS3, SQSTM1, SRC, SRPK1, SRPK3, STAT1, STAT3, STIP1,
STK11, STK24, STK25, STK26, STK3, STK32C, STK38, STK38L, STK39, STK40, STYK1, SUMO1, SYK, TAF15, TAP2, TARS1, TFG, TGFBR1, TGFBR2, TNK2, TP53, TRIB3, TRIM28, UBA1, UBC,
ULK1, VAV1, VAV2, VAV3, VCP, VRK1, WNK2, XRCC6, YBX1, YWHAB, YWHAE, YWHAQ, YWHAZ, ZEB2
